# lncRNA binding

Organism: Candidozyma auris
Source: Gene Ontology annotations
Aspect: molecular function
Evidence codes: IEA electronic annotation

Binding to a long noncoding RNA (lncRNA).

Genes annotated directly (1):
- B9J08_002253: enables, IEA

Identifier: GO:0106222
Synonyms: long noncoding RNA binding
Parent terms: is a RNA binding
